# vesicle fusion

Organism: Macaca mulatta
Source: Gene Ontology annotations
Aspect: biological process
Evidence codes: IBA biological aspect of ancestor; IEA electronic annotation; ISS sequence or structural similarity

Fusion of the membrane of a transport vesicle with its target membrane.

Genes annotated directly (4):
- STX1A (syntaxin 1A): involved in, IBA; IEA
- STX6 (syntaxin 6): involved in, IBA; IEA
- VAMP2 (vesicle associated membrane protein 2): involved in, IBA; ISS
- VAMP8 (vesicle associated membrane protein 8): involved in, IBA; IEA

Genes annotated directly: involved in, IBA (15):
STX3 GOSR1 STX1B SYT11 STX10 VAMP1 SYT4 STX16 STX17 STX4 GOSR2 STX7 STX5 SYT7 VAMP3

Genes annotated directly: involved in, IEA (6):
SNAP23, SNAP25, STX11, EEA1, CAV2, VAMP7

Further genes annotated to more specific terms (52):
C9orf72, YIPF5, RAB2A, RAB14, SAMD9, PIKFYVE, RUBCNL, PIP4K2B, USO1, TLK1, VTI1A, SNAP47, ATP13A2, RAB8A, VTI1B, RUFY4, VPS18, SEC22B, TGFBRAP1, PIP4K2A, SNCA, RAB7A, VPS41, STX2, YIPF4,
NKD2, ANKFY1, RAB20, PLEKHM1, MYH9, TOM1, VPS8, CLTRN, VPS33A, STXBP1, SNAP29, RAB39A, STXBP2, VPS39, VAMP4, VPS16, YKT6, PRRT2, BET1, RAB34, RUFY1, MYH10, SOX30, TMEM175, STX19,
CLN3, RAB7B

Identifier: GO:0006906
Parent terms: is a vesicle organization; is a organelle membrane fusion; part of vesicle-mediated transport
Child terms with annotated genes: endosomal vesicle fusion (8); SNARE complex assembly (10); Golgi vesicle fusion to target membrane (2); vesicle fusion with Golgi apparatus (8); multivesicular body-lysosome fusion (1); autophagosome-lysosome fusion (17); autophagosome-endosome fusion (1); phagosome-lysosome fusion (8); vesicle fusion to plasma membrane (12); proacrosomal vesicle fusion (1); secretory granule-lysosome fusion (1)
